# AKT3 (AKT serine/threonine kinase 3)

Organism: Homo sapiens
Source: KEA3, PhosD.All library
Content: substrates predicted by PhosD

Predicted substrates (67):
- AGO1 (argonaute RISC component 1)
- AGO3 (argonaute RISC catalytic component 3)
- AGO4 (argonaute RISC component 4)
- AKAP13 (A-kinase anchoring protein 13)
- AKT1 (AKT serine/threonine kinase 1)
- ARAF (A-Raf proto-oncogene, serine/threonine kinase)
- ARHGEF28 (Rho guanine nucleotide exchange factor 28)
- AURKA (aurora kinase A)
- BRAF (B-Raf proto-oncogene, serine/threonine kinase)
- BTK (Bruton tyrosine kinase)
- CAMKK2 (calcium/calmodulin dependent protein kinase kinase 2)
- CDK16 (cyclin dependent kinase 16)
- CNOT7 (CCR4-NOT transcription complex subunit 7)
- CNOT8 (CCR4-NOT transcription complex subunit 8)
- CSK (C-terminal Src kinase)
- DICER1 (dicer 1, ribonuclease III)
- DYRK1A (dual specificity tyrosine phosphorylation regulated kinase 1A)
- DYRK1B (dual specificity tyrosine phosphorylation regulated kinase 1B)
- EEF2K (eukaryotic elongation factor 2 kinase)
- EGFR (epidermal growth factor receptor)
- GNA12 (G protein subunit alpha 12)
- GNA13 (G protein subunit alpha 13)
- GRK2 (G protein-coupled receptor kinase 2)
- GSK3A (glycogen synthase kinase 3 alpha)
- GSK3B (glycogen synthase kinase 3 beta)
- KSR1 (kinase suppressor of ras 1)
- KSR2 (kinase suppressor of ras 2)
- LCK (LCK proto-oncogene, Src family tyrosine kinase)
- LIMK1 (LIM domain kinase 1)
- LRRK2 (leucine rich repeat kinase 2)
- MAP2K1 (mitogen-activated protein kinase kinase 1)
- MAP2K2 (mitogen-activated protein kinase kinase 2)
- MAP3K1 (mitogen-activated protein kinase kinase kinase 1)
- MAP3K3 (mitogen-activated protein kinase kinase kinase 3)
- MAP3K5 (mitogen-activated protein kinase kinase kinase 5)
- MAPK1 (mitogen-activated protein kinase 1)
- MAPK3 (mitogen-activated protein kinase 3)
- NFKB1 (nuclear factor kappa B subunit 1)
- PAK2 (p21 (RAC1) activated kinase 2)
- PASK (PAS domain containing serine/threonine kinase)
- PDPK1 (3-phosphoinositide dependent protein kinase 1)
- PIWIL4 (piwi like RNA-mediated gene silencing 4)
- PRKACA (protein kinase cAMP-activated catalytic subunit alpha)
- PRKACB (protein kinase cAMP-activated catalytic subunit beta)
- PRKACG (protein kinase cAMP-activated catalytic subunit gamma)
- PRKCA (protein kinase C alpha)
- PRKCB (protein kinase C beta)
- PRKCD (protein kinase C delta)
- PRKCE (protein kinase C epsilon)
- PRKCZ (protein kinase C zeta)
- PTPN13 (protein tyrosine phosphatase non-receptor type 13)
- RAF1 (Raf-1 proto-oncogene, serine/threonine kinase)
- RASGRP3 (RAS guanyl releasing protein 3)
- RELA (RELA proto-oncogene, NF-kB subunit)
- RGS14 (regulator of G protein signaling 14)
- RPS6KA2 (ribosomal protein S6 kinase A2)
- RPS6KB2 (ribosomal protein S6 kinase B2)
- SGK1 (serum/glucocorticoid regulated kinase 1)
- SIK1 (salt inducible kinase 1)
- SRC (SRC proto-oncogene, non-receptor tyrosine kinase)
- STK11 (serine/threonine kinase 11)
- TBK1 (TANK binding kinase 1)
- TBX3 (T-box transcription factor 3)
- TEC (tec protein tyrosine kinase)
- TP53 (tumor protein p53)
- TP63 (tumor protein p63)
- TP73 (tumor protein p73)
